# spermatogenic failure 10

Organism: Saccharomyces cerevisiae S288C
Source: Alliance of Genome Resources disease annotations
Evidence codes: IEA electronic annotation

A spermatogenic failure that is characterized by defects in the annulus or the ring-like structure located at the distal end of the flagellar midpiece the autosomal dominant inheritance of that has material basis in mutation in the SEPT12 gene on chromosome 16p13.

Associated genes (1):
- CDC10 (septin CDC10): implicated via orthology, IEA based on SEPTIN12 (Hsa)

Identifier: DOID:0070178
Synonyms: spermatogenic failure with defective sperm annulus; SPGF10
Parent terms: is a autosomal dominant disease; is a spermatogenic failure
